Gene list: germarium-derived female germ-line cyst formation (GO:0030727)
Species: Drosophila melanogaster
Database: FlyEnrichr library GO Biological Process 2018
Set type: genes annotated to a Gene Ontology biological process

Genes (21):
cuff, slmb, drosha, CSN5, bam, CSN1b, Myt1, Cdk1, alien, CSN3, Inx2, AGO1, nsl1, mTor, Dcr-1, CSN7, pasha, alpha-Spec, Lis-1, Iml1, Pdcd4
